response to organonitrogen compound (GO:0010243)
Caenorhabditis elegans, WormEnrichr library Coexpression Predicted GO Biological Process 2018

Set type: genes predicted for the term from their co-expression with genes already linked to it

Genes (200):
unc-17, madf-9, rimb-1, plc-1, unc-103, pde-3, mec-9, rga-6, trk-1, daf-5, pde-1, bug-1, gar-2, klu-1, exc-7, acy-2, sng-1, egl-2, unc-41, nhr-6, egl-36, mec-4, kin-36, flp-18, aex-6,
grk-2, saeg-1, glc-3, acy-3, mef-2, lgc-55, clip-1, ida-1, npr-3, zfh-2, snt-1, tyra-3, cal-4, pkc-2, cca-1, mec-1, F54C9.7, unc-79, kin-2, gcy-8, unc-64, scd-2, F10E7.9, cccp-1, hlh-30,
tbc-16, daf-37, mec-18, gnrr-4, rab-3, aex-3, lgc-39, nca-2, svh-5, feh-1, unc-13, gbb-2, unc-7, glr-1, trp-1, ptp-3, ptl-1, olrn-1, ubc-17, kcnl-2, unc-77, amt-3, unc-14, rbf-1, avr-14,
B0198.3, sem-4, gar-1, npr-16, ser-3, cdka-1, twk-17, unc-49, gcy-28, tbc-8, cha-1, unc-16, sbt-1, unc-31, che-3, dop-3, lgc-50, camt-1, cho-1, ckk-1, unc-82, sad-1, tom-1, atgp-1, acy-1,
lron-14, cpna-5, twk-43, npr-28, dkf-2, cmk-1, egl-10, mca-3, syd-1, twk-39, mgl-3, slo-2, klu-2, dop-1, che-12, kvs-1, gsa-1, kin-1, trp-2, dyc-1, unc-10, egl-8, unc-53, ist-1, nac-3,
lgc-46, nep-2, sol-1, pde-4, unc-9, dop-5, eat-4, dgk-1, hif-1, unc-80, abts-3, gap-1, slo-1, cab-1, lad-2, twnk-1, unc-104, gar-3, unc-47, nlp-14, tmc-1, unc-73, lgc-56, kin-29, glr-5,
egl-19, snt-4, tpa-1, flp-1, unc-43, lin-14, tag-180, gpcp-1, hda-4, aat-5, F21D12.3, gbb-1, jnk-1, tax-6, gpa-7, cfi-1, unc-58, unc-25, unc-36, marc-5, egl-21, mca-2, unc-18, ccb-1, ceh-18,
kcc-2, twk-8, unc-2, dyn-1, rund-1, ckr-2, jph-1, ncx-4, frm-3, nlg-1, K09E9.4, dat-1, pdfr-1, madd-4, mgl-2, lin-2, mapk-15, mrp-1, pkc-1, nhr-3, dlk-1, dop-2, snf-11, mec-2, M03C11.1
